neuron cell-cell adhesion
Macaca mulatta, Gene Ontology annotations

The attachment of a neuron to another cell via adhesion molecules.

Identifier: GO:0007158
Synonyms: neuron adhesion; neuronal cell adhesion
Parent terms: is a cell-cell adhesion
Aspect: biological process
Evidence codes: IBA biological aspect of ancestor; IEA electronic annotation

Genes annotated directly (3):
- ASTN2 (astrotactin 2): involved in, IBA
- ASTN1 (astrotactin 1): involved in, IBA
- NLGN3 (neuroligin 3): involved in, IBA

Genes annotated directly: involved in, IEA (8):
NLGN1, CDK5R1, ITGAL, NRXN2, NRXN1, NRXN3, ITGB2, RET
